microRNA set: deoxyribonucleotide biosynthetic process (GO:0009263)
Species: Mus musculus
Database: miEAA, GO Annotations indirect mature

microRNAs (1):
mmu-miR-741-3p
